Relations of Homo sapiens GNAT2 in MSigDB transcription factor motif sets, through Pathway Commons

GNAT2 has its expression controlled by NF1.